GO term: L-serine catabolic process
Species: Canis lupus familiaris
Database: Gene Ontology annotations
Description: The chemical reactions and pathways resulting in the breakdown of L-serine.
Identifier: GO:0006565
Synonyms: L-serine breakdown; L-serine catabolism; L-serine degradation
Parent terms: is a L-serine metabolic process; is a amino acid catabolic process; is a proteinogenic amino acid catabolic process
Aspect: biological process
Evidence codes: IBA biological aspect of ancestor; IEA electronic annotation

Genes annotated directly (4):
- SDS (serine dehydratase): involved in, IBA; IEA
- AGXT (alanine--glyoxylate and serine--pyruvate aminotransferase): involved in, IEA
- SDSL (serine dehydratase like): involved in, IEA
- CBS (cystathionine beta-synthase): involved in, IEA
